Phenotype: abnormal transporting epithelium
Species: Xenopus tropicalis
Database: Xenbase phenotype annotations
Description: Abnormality of transporting epithelium.
Identifier: XPO:0100868
Synonyms: abnormality of transporting epithelium

Genes whose perturbation gives this phenotype (1):
- traf7 (TNF receptor associated factor 7): morpholino injection PMID:37043537
